EEG with generalized spikes
Homo sapiens, Human Phenotype Ontology gene annotations

EEG with generalized sharp transient waves of a duration less than 80 msec.

Identifier: HP:0012000
Synonyms: EEG with generalised spikes
Parent terms: is a EEG with generalized epileptiform discharges

Genes with this phenotype in their diseases (2):
- CACNB4 (calcium voltage-gated channel auxiliary subunit beta 4): episodic ataxia type 5 (OMIM:613855, 1/9)
- CHD2 (chromodomain helicase DNA binding protein 2): developmental and epileptic encephalopathy 94 (OMIM:615369, 4/6)
